Organism: Sus scrofa
Source: Gene Ontology annotations
Aspect: molecular function
Evidence codes: IBA biological aspect of ancestor; IEA electronic annotation; ISS sequence or structural similarity

Genes annotated directly (4):
- ACADM: enables, IEA
- ACADS: enables, IEA; IBA; ISS
- ACADSB: enables, IEA
- IVD (isovaleryl-CoA dehydrogenase): enables, IEA

Further genes annotated to more specific terms (1):
- ACAD8

GO term: short-chain fatty acyl-CoA dehydrogenase activity
Catalysis of the reaction: a short-chain 2,3-saturated fatty acyl-CoA + H+ + oxidized [electron-transfer flavoprotein] = a short-chain (2E)-enoyl-CoA + reduced [electron-transfer flavoprotein]. A short-chain fatty acid has an aliphatic tail containing fewer than 6 carbons.
Identifier: GO:0016937
Synonyms: short-chain acyl CoA dehydrogenase; short-chain-acyl-CoA dehydrogenase activity
Parent terms: is a acyl-CoA dehydrogenase activity
Child terms with annotated genes: short-chain 2-methyl fatty acyl-CoA dehydrogenase activity (2); 3-methylbutanoyl-CoA dehydrogenase activity (1)
